MESP2 (mesoderm posterior bHLH transcription factor 2)
Homo sapiens, ChEA3 tissue library, cervix

Content: genes co-expressed with the factor in samples of this tissue

Co-expressed genes (300):
INKA1, HMCES, CDC20P1, BUD13, DAXX, PPP1CA, PORCN, TMEM141, ADISSP, CDK2AP2, AP1S1, RHOC, IL22RA1, SYCE2, RP11-343C2.11, AL021546.6, CTD-3074O7.11, CMAS, TAFA3, RP11-550F7.1, RP4-539M6.19, LSM2, LRRC42, TRAPPC1, LRRC59,
CLIC1, HDGF, TFG, ACOT7, DCLRE1B, PPM1J, SNRPB, NXT1, BIK, ROMO1, TOMM34, RHOD, CDC20, AURKA, CDKN2D, CMC4, CPLANE2, DLL3, FBL, PCBD1, CTB-102L5.4, JPT2, YWHAE, ECHDC3, TFDP1,
MEA1, PRR5-ARHGAP8, AP1M2, DMTN, UBTD1, TOMM22, RAB7A, COMMD7, CLMB, RP11-641D5.1, NUDT18, JOSD2, ARL4D, S100A16, RPS6KA1, ADCK2, TMCC2, ING2, RPS11, AIP, THAP4, RMI2, TOX2, GAPDHP38, STRAP,
HMOX2, RP11-312J18.5, RTKN, AGPAT1, CDKN3, NDUFA8, PGAM1, UBAP1, ANGPTL6, TCF19, EIPR1, PDLIM1, ST20-MTHFS, CHCHD6, CFL1, TAGLN2, EIF2S2, DNAL4, ELOF1, CCDC68, EPDR1, ZDHHC12, CFAP184, SNRPFP1, DCTPP1,
PARP4P2, DRAP1, MMP28, TMEM121, TUBAL3, TTLL11, BRME1, VSIG10L, PREP, CAPNS1, PIMREG, BAIAP2L2, UBE2C, RRAS, NABP2, DERA, STBD1, RP11-500M8.7, BAK1, FAM209B, SPATC1L, FAM47E-STBD1, HRCT1, LHX6, PEX14,
BCAT2, TECRP1, GOT2P2, PEX7, STOML2, SERPINB5, RP11-432N13.2, UAP1, NELFE, PTGES3, XKR8, OCIAD2, MTFR2, RP11-544O24.2, NEK2P4, MANBAL, ANXA2P3, S1PR5, SLBP, RGS20, CALM3, ZBTB9, RP11-251G23.2, SZRD1, COPS7A,
FAM241B, ALOXE3, CXorf58, FKBPL, GSS, ACTL6A, SNRNP25, RP11-889L3.4, PRSS16, TLE1P1, METAP1, ABHD12, ENOPH1, TSPAN1, CPOX, PIAS3, PSMB5, PSMD2, PARS2, PHB1, DLAT, TUBB6, EFNA4, BIRC5, UBE2T,
YWHAQ, OLA1, THAP11, LHX1, ZNF784, TK1, TUBB, PLEK2, STX5, CHTF8, DOLPP1, SRP68, JPT1, MRGBP, ACTG1P11, ACTG1P2, SACK1D, AC004556.1, CLDN7, RHNO1, MRPL39, HSF2BP, AP2M1, TMSB10, HSPE1-MOB4,
POLR1D, CTA-313A17.3, ULBP3, SYNGR3, DHDH, PTTG1, PDGFB, SERINC2, SHC1, SSH3, AC007325.2, CANT1, MRPS18A, TPX2, CTSV, YWHAH, NDUFB8, VCF1, PRPF4, GAPDH, BRMS1, ANXA2, PFN1, PSMD4P1, CDCA4,
TUBG1, PPDPF, RP11-446E24.4, HOOK1, PPP1R8, NDFIP2, CDK5, ZNF524, TUBB8B, RGS14, GPR87, PPP1R11, MGLL, CPTP, PRMT1, GPR39, RP11-259G18.1, SERP1, LGMNP1, MRPL28, AMHR2, PPIL1, MRPS12, UBL7, RP11-752P2.2,
PPP2R5D, RP11-193H5.2, FAAHP1, DEPDC1B, ARB2BP, PNP, PRSS23, UBL4A, MRPL11, NRM, YKT6, HMGA1, MIS18A, RP1-273G13.2, PARL, PIERCE1, C14orf39, LMNB2, ECE2, CORO1C, PET117, EEF1A1P1, NMRAL1, FGFBP1, RPS2P55,
HOXA4, ARF1, PRMT5, MAPKAPK3, ZNF204P, LYPLA2, PA2G4, COA4, IL20RB, CRIP1, TUBA4A, GAPDHP46, PEX19, COX6A1P2, DPP3, TMEM177, RP11-474G23.1, WDR53, EMC6, RP11-108O10.8, MRPL3, RP11-73M18.2, TTC4, ERAL1, ENTPD2
